# regulation of G2/M transition of mitotic cell cycle

Organism: Bos taurus
Source: Gene Ontology annotations
Aspect: biological process
Evidence codes: IBA biological aspect of ancestor; IEA electronic annotation

Any signaling pathway that modulates the activity of a cell cycle cyclin-dependent protein kinase to modulate the switch from G2 phase to M phase of the mitotic cell cycle.

Genes annotated directly (4):
- CDKN1A (cyclin dependent kinase inhibitor 1A): involved in, IEA
- CENPF (centromere protein F): involved in, IBA
- KIF14 (kinesin family member 14): involved in, IEA
- MARK3 (microtubule affinity regulating kinase 3): involved in, IEA

Further genes annotated to more specific terms (55):
- FBXO5 (F-box protein 5)
- FZR1 (fizzy and cell division cycle 20 related 1)
- TRIM39 (tripartite motif containing 39)
- TOPBP1 (DNA topoisomerase II binding protein 1)
- CDK5RAP3 (CDK5 regulatory subunit associated protein 3)
- TAOK1 (TAO kinase 1)
- NABP2 (nucleic acid binding protein 2)
- TAOK2 (TAO kinase 2)
- TAOK3 (TAO kinase 3)
- UIMC1 (ubiquitin interaction motif containing 1)
- BABAM1 (BRISC and BRCA1 A complex member 1)
- STK35 (serine/threonine kinase 35)
- HEXIM2 (HEXIM P-TEFb complex subunit 2)
- CCND1 (cyclin D1)
- CHEK1 (checkpoint kinase 1)
- PDIK1L (PDLIM1 interacting kinase 1 like)
- RAD51C (RAD51 paralog C)
- RAD21 (RAD21 cohesin complex component)
- PLK1 (polo like kinase 1)
- BRCC3 (BRCA1/BRCA2-containing complex subunit 3)
- ATR (ATR serine/threonine kinase)
- BRCA1 (BRCA1 DNA repair associated)
- INTS3 (integrator complex subunit 3)
- CHMP4C (charged multivesicular body protein 4C)
- VPS4B (vacuolar protein sorting 4 homolog B)
- MRNIP (MRN complex interacting protein)
- ZFYVE19 (zinc finger FYVE-type containing 19)
- TICRR (TOPBP1 interacting checkpoint and replication regulator)
- RAD51B (RAD51 paralog B)
- CDK1 (cyclin dependent kinase 1)
- GTPBP4 (GTP binding protein 4)
- RINT1 (RAD50 interactor 1)
- PKMYT1 (protein kinase, membrane associated tyrosine/threonine 1)
- DTL (denticleless E3 ubiquitin protein ligase homolog)
- BLM (BLM RecQ like helicase)
- INIP (INTS3 and NABP interacting protein)
- STOX1 (storkhead box 1)
- FOXN3 (forkhead box N3)
- ABRAXAS1 (abraxas 1, BRCA1 A complex subunit)
- CDK4 (cyclin dependent kinase 4)
- NABP1 (nucleic acid binding protein 1)
- ETAA1 (ETAA1 activator of ATR kinase)
- DONSON (DNA replication fork stabilization factor DONSON)
- FHL1 (four and a half LIM domains 1)
- NAE1 (NEDD8 activating enzyme E1 subunit 1)
- NOP53 (NOP53 ribosome biogenesis factor)
- CLSPN (claspin)
- CDC25C (cell division cycle 25C)
- RRM1 (ribonucleotide reductase catalytic subunit M1)
- CDC25A (cell division cycle 25A)
- VPS4A (vacuolar protein sorting 4 homolog A)
- AURKB (aurora kinase B)
- MIIP (migration and invasion inhibitory protein)
- BABAM2 (BRISC and BRCA1 A complex member 2)
- NBN (nibrin)

Identifier: GO:0010389
Synonyms: regulation of mitotic entry
Parent terms: is a regulation of mitotic cell cycle phase transition; is a regulation of cell cycle G2/M phase transition
Regulates: regulates G2/M transition of mitotic cell cycle
Child terms with annotated genes: positive regulation of G2/M transition of mitotic cell cycle (11); negative regulation of G2/M transition of mitotic cell cycle (46)
